DS 121
Homo sapiens, Probes & Drugs

Targets (5):
- CASP1 (caspase 1): biochemical pActivity 4.4
- CHRM1 (cholinergic receptor muscarinic 1): biochemical pActivity 4.97
- CYP2D6 (cytochrome P450 family 2 subfamily D member 6 (gene/pseudogene)): biochemical pActivity 4.5
- NFKB1 (nuclear factor kappa B subunit 1): biochemical pActivity 4.95
- TSHR (thyroid stimulating hormone receptor): biochemical pActivity 6.8
